GO term: postsynaptic specialization assembly
Species: Bos taurus
Database: Gene Ontology annotations
Description: The aggregation, arrangement and bonding together of a set of components to form a postsynaptic specialization, a region that lies adjacent to the cytoplasmic face of the postsynaptic membrane.
Identifier: GO:0098698
Parent terms: is a organelle assembly; is a postsynaptic specialization organization; part of postsynapse assembly
Child terms with annotated genes: postsynaptic density assembly (7)
Aspect: biological process
Evidence codes: IEA electronic annotation

Genes annotated directly: involved in, IEA (4):
- CRK (CRK proto-oncogene, adaptor protein)
- CRKL (CRK like proto-oncogene, adaptor protein)
- NLGN2 (neuroligin 2)
- NTNG2 (netrin G2)

Further genes annotated to more specific terms (6):
- NRXN1 (neurexin 1)
- C1QL3 (complement C1q like 3)
- CSMD2 (CUB and Sushi multiple domains 2)
- RELN (reelin)
- ZDHHC12 (zinc finger DHHC-type palmitoyltransferase 12)
- C1QL2 (complement C1q like 2)
